Organism: Homo sapiens
Source: Probes & Drugs

Targets (5):
- REN1: biochemical pActivity 9.52
- PGC (progastricsin): biochemical pActivity 7.89
- CTSE (cathepsin E): inhibitor; biochemical pActivity 10.0
- PGA5 (pepsinogen A5): biochemical pActivity 7.57
- CTSD (cathepsin D): biochemical pActivity 8.49

Compound: PMID8410973C2
